INKA1 (Homo sapiens): relations recorded in curated interaction databases

INKA1 interacts with AIRIM (IntAct/BioGRID) [PMID 32296183]; APP (BioGRID) [PMID 21832049]; BSCL2 (IntAct) [PMID 32814053]; BTRC (BioGRID) [PMID 33961781]; CALHM2 (BioGRID) [PMID 33961781]; CPVL (BioGRID) [PMID 33961781]; DDX6 (IntAct/BioGRID) [PMID 32296183]; DMWD (IntAct) [PMID 32814053]; FBXW11 (BioGRID) [PMID 33961781]; GPANK1 (IntAct/BioGRID) [PMID 32296183]; KIF9 (IntAct/BioGRID) [PMID 32296183]; LMNA (IntAct) [PMID 32814053]; PAK4 (IntAct/BioGRID) [PMID 32296183, 33961781]; PAK5 (IntAct/BioGRID) [PMID 25416956, 31515488]; PEX7 (IntAct) [PMID 32814053]; SDCBP (BioGRID) [PMID 33961781]; SPRED1 (IntAct) [PMID 32814053]; TRIM55 (BioGRID) [PMID 31391242]; TRIM63 (BioGRID) [PMID 31391242]; TTC19 (BioGRID) [PMID 33961781]; WDR6 (BioGRID) [PMID 33961781]; ZBTB20 (BioGRID) [PMID 33961781]; ZNF417 (IntAct/BioGRID) [PMID 32296183].